Organism: Sus scrofa
Source: Gene Ontology annotations
Aspect: biological process
Evidence codes: IEA electronic annotation

Genes annotated directly (2):
- TNFAIP6 (TNF alpha induced protein 6): involved in, IEA
- CD81 (CD81 molecule): involved in, IEA

Further genes annotated to more specific terms (4):
LRP4, MUSK, MESD, LAMA1

GO term: positive regulation of receptor clustering
Any process that activates or increases the frequency, rate or extent of receptor clustering.
Identifier: GO:1903911
Synonyms: up regulation of receptor clustering; up-regulation of receptor clustering; upregulation of receptor clustering
Parent terms: is a regulation of receptor clustering; is a positive regulation of protein localization to membrane
Regulates: positively regulates receptor clustering
Child terms with annotated genes: positive regulation of skeletal muscle acetylcholine-gated channel clustering (4)
